Kinase: CAMKK2 (calcium/calmodulin dependent protein kinase kinase 2)
Species: Homo sapiens
Database: KEA3, STRING.bind library
Content: physical partners from STRING

Interacting proteins (27):
- PRKAA1 (protein kinase AMP-activated catalytic subunit alpha 1)
- PIM3 (Pim-3 proto-oncogene, serine/threonine kinase)
- STK11 (serine/threonine kinase 11)
- PIM1 (Pim-1 proto-oncogene, serine/threonine kinase)
- CAMK2B (calcium/calmodulin dependent protein kinase II beta)
- PAK3 (p21 (RAC1) activated kinase 3)
- PRKAA2 (protein kinase AMP-activated catalytic subunit alpha 2)
- TSSK2 (testis specific serine kinase 2)
- TSSK6 (testis specific serine kinase 6)
- PAK1 (p21 (RAC1) activated kinase 1)
- STK40 (serine/threonine kinase 40)
- TSSK4 (testis specific serine kinase 4)
- PRKAG1 (protein kinase AMP-activated non-catalytic subunit gamma 1)
- PASK (PAS domain containing serine/threonine kinase)
- TRIB2 (tribbles pseudokinase 2)
- HUNK (hormonally up-regulated Neu-associated kinase)
- PIM2 (Pim-2 proto-oncogene, serine/threonine kinase)
- TSSK3 (testis specific serine kinase 3)
- TSSK1B (testis specific serine kinase 1B)
- TRIB1 (tribbles pseudokinase 1)
- AR (androgen receptor)
- NIM1K (NIM1 serine/threonine protein kinase)
- MELK (maternal embryonic leucine zipper kinase)
- PAK2 (p21 (RAC1) activated kinase 2)
- PRKAG2 (protein kinase AMP-activated non-catalytic subunit gamma 2)
- CAMKK1 (calcium/calmodulin dependent protein kinase kinase 1)
- TRIB3 (tribbles pseudokinase 3)
